Organism: Homo sapiens
Source: GenCC gene-disease validity submissions

Genes (2):
- DNAJB2 (DnaJ heat shock protein family (Hsp40) member B2): supportive (autosomal recessive, Orphanet) PMID:25274842
- MME (membrane metalloendopeptidase): moderate (autosomal recessive, Ambry Genetics); definitive (semidominant, Ambry Genetics); strong (autosomal recessive, Labcorp Genetics (formerly Invitae)) PMID:15464186 PMID:26991897; limited (autosomal dominant, Labcorp Genetics (formerly Invitae)) PMID:26991897 PMID:27588448; 1 more

Disease: Charcot-Marie-Tooth disease axonal type 2T
Identifier: MONDO:0014866
